Organism: Homo sapiens
Source: Harmonizome dataset COMPARTMENTS Text-mining Protein Localization Evidence Scores
Set type: cellular component
Association: protein-cellular component associations from automated text-mining of biomedical literature
Measurement: association by text-mining

Genes (509):
TGOLN2 FURIN ATP7A M6PR STX6 IGF2R GGA1 ARF1 GOLGA4 PRKD1 ATP7B STX16 GRIP1 PGRMC1 VPS35 CDKN2A PACS1 SORT1 SNX1 GOLPH3 CPD CPE VAMP4 CTSD GGA3
TF SCG2 SORL1 EEA1 ARFRP1 B4GALT6 CHGB TFRC CLINT1 PLIN3 ATOX1 LAMP1 SLC9A7 GGA2 CHID1 AP1M1 NSF RAB8A OCRL STX10 DNAH8 BACE1 SNX2 VPS29 CYTH1
RAB1A RAB31 CERT1 PCSK6 SYNRG GLG1 STAB1 SCAMP1 TRAPPC9 PIGR ENGASE PAM SCG3 DDI2 SGSM1 AFTPH ST6GAL1 CGB3 INS CGB8 PKD1P6 PCSK1 ARF4 RABEP1 CGB5
PCSK2 CGB7 ARF3 ERVW-1 POMC CHGA VTI1B PCSK7 RAB9A SCG5 BST2 AP1M2 RAB11A VPS54 CLIP3 OSBP PLEKHA3 ARF6 APP B4GALT1 ARFIP1 STX5 VPS52 RAB6A LMAN1
OSBPL9 SAR1A ARFGEF2 CYB5R3 B4GALNT1 NPC1 SNX5 TRAPPC10 ATP2C1 TYR SGSM2 RAB1B NAPA PKD1 AP1S3 SI CORO7 VPS45 RAB2A SNX6 RAB10 LAMP2 CSN1S1 TOM1 MGAT5
ACP3 VPS26B NPS MON2 ST8SIA2 MARCHF11 LRP10 CALN1 SPG21 CD63 RAP2B VPS26A CP VPS53 AP1G1 SNX8 CHST4 AP1S1 SERPINE2 ANXA13 SNAP91 GAK ANXA7 GSTM1 HPS1
GOLPH3L DPP4 TPST2 ZDHHC18 PSEN1 CFTR ARL1 AP2M1 PLEK DNAJC6 LDLR GYPC ST3GAL5 CHPF INPP5E VAMP3 CABP7 HGS NAGPA ATP9A C1RL LCT ZDHHC22 RAB33B RAB30
CHST2 ARF5 NCSTN GORASP2 RHO STX7 ALPG ALPP ALPL COG6 ATP12A ATP4A AP1AR AMPH CAV1 YKT6 AP3B1 GOSR2 GPSM1 TPST1 GOLIM4 HLA-B AQP2 SYS1 PLEKHA8
RAB40AL ALDH16A1 BRD8 DENND5A KLHL20 MAN1B1 ZDHHC19 SCYL2 AP1S2 SORCS3 TAMALIN GOLGA3 CPTP TJAP1 CTSB APBA3 PI4KB VPS18 B3GALT4 ACP2 CD4 ADAM12 SLC30A6 SORCS2 GAPVD1
STX12 CTSS RAB22A OTOF SNX15 VWF ALB RAB25 CHST5 C11orf24 RAB3D VAMP8 CD1E ATP6V0A1 BTBD10 SLC30A5 GP2 ATP10B GALNT12 SLC9A6 CANX MAN2A1 TMEM45A VAMP5 PROS2P
BEX5 HIP1R KDELR1 RAB21 GDI2 ZDHHC14 MAL2 SYT17 STAM PCSK5 SYT4 SLC9A9 CSNK2A1 IL2RA VPS41 SNX3 PIK3C3 CLSTN1 FUT3 STX4 ETFA PRKD3 EPS15 EXOC7 EGFR
LYST LMAN2 SH3RF1 ATP10A ALPK1 ATP11A ARL13A PRKD2 CD164 ATP11B ECE2 CAV3 TRIP11 STEAP2 RAB9B ANPEP ATP11C SRRM2 LYPLAL1 NECAP1 MAL NOTCH1 WNK2 ICA1 CCDC91
ASTE1 APH1A FUT6 RAB32 GLB1 COG3 FUT2 CLVS1 NECAP2 CABS1 DNM1L MYO5A CAV2 NCALD SLC24A5 RHOQ ARFIP2 RAB8B ASGR2 WNK4 ASGR1 HLA-DMB ATP9B TSG101 ATP10D
SLC7A5P2 ATXN2 ANKRD27 NTS OSBPL5 DNM2 KCNA4 ARL5A RAB12 RAB43 HPCA DMBT1 GRINA TG MOGS NBEAL2 RAB3A TMEM79 PLEKHB2 MYO18A ST3GAL4 HSPA8 TYRP1 PLD1 RAB13
SNAP29 MADD TNFRSF1A FUT7 RC3H2 DLEU2L PSEN2 PSENEN EPN1 P4HB SNX4 KCNA1 PSG2 CALR LNPEP KIDINS220 STX3 SLC39A9 PITPNB TRAT1 FTL COMMD1 ZG16B FTH1 EXOC3
BLM DENND3 SCAMP2 BTNL9 APPBP2 CEL ZDHHC9 CLN3 DNAJC5B CHSY3 AAK1 FTCD RBBP5 MGAT2 B3GAT3 LYPLA2 IGF2 PDZK1IP1 GPR107 KLK7 SMPD1 TBC1D4 ARL4A MYO5C PLIN2
PSAP NSDHL STX8 RIN3 BLOC1S6 LCK SOD2 SLC39A4 AP4M1 MMP16 MYO6 RHOBTB3 RAB7A MAP4K2 DENND1C GOLGA2 GBF1 ECE1 MARCHF2 ADRA2C CUTA RAB5A DCTN1 TPD52 GPHRA
GPHRB RGS19 MICAL3 CLTC CTSH STX1A TRAPPC8 RAB38 ENTPD5 CDSN SLC30A4 NDFIP2 PREPL INSR AP3D1 MYO5B MATN4 FCMR PCSK9 SEC24D PENK SDC2 RAB34 MAN1A1 TBC1D5
SERPINA4 CERK RAB11B APOB RAB36 TMF1 CSH1 COPZ2 ITCH GOPC RAB29 SFTPC FUT9 MUC21 NPTN RAB4A ADAM10 SYP ZW10 HSP90B1 SNAP23 GLYCAM1 SCAMP5 PGAP2 PI3
COG8 PIK3R4 CD79A COX19 TPMT CSH2 CADPS SGTA RPH3A SCARB2 ASAP1 COX17 HRAS KLHL2 BLZF1 RTN1 AP1G2 TXNDC12 CABP5 GUSB CD44 RER1 CABP4 RASD1 MICB
ERGIC2 TNF COG1 FLNA RGL2 CABP2 PRKN SRC STK16

Gene list: trans-golgi network
The network of interconnected tubular and cisternal structures located within the Golgi apparatus on the side distal to the endoplasmic reticulum, from which secretory vesicles emerge. The trans-Golgi network is important in the later stages of protein secretion where it is thought to play a key role in the sorting and targeting of secreted proteins to the correct destination. (Gene Ontology, GO_0005802)
